Organism: Homo sapiens
Source: Harmonizome dataset GeneRIF Biological Term Annotations
Set type: biological term
Association: gene-biological term associations from literature-supported statements describing functions of genes
Measurement: association by literature curation

Genes (47):
ADIPOQ AGPAT2 BANF1 BSCL2 C3 CASP3 CAV1 CAVIN1 CCL2 CETP CRABP2 CXCL8 DIO2 FAS FBN1 FOS GLMN HLA-B IFNG IGF1 IL18 IL6 LEP LEPR LIPE
LMNA LMNB2 LPIN1 NEDD8 NR0B2 PIK3R1 PLIN1 POLD1 POLG PPARG PSMB8 RARB RBP4 SLC16A2 SLC28A1 SLC28A2 SLC28A3 SLC29A1 SLC29A2 TGFB1 TNF WRN

Set: lipodystrophy
